Transcription factor: KHSRP (KH-type splicing regulatory protein)
Species: Homo sapiens
Database: TFLink, small- and large-scale evidence

Targets (1):
RPL3
